Disease: immunodeficiency 44
Species: Danio rerio
Database: Alliance of Genome Resources disease annotations
Description: A primary immunodeficiency disease characterized by increased susceptibility to viral infections and adverse multisystemic reaction to vaccination with apparent defects in mitochondrial fission and fusion that has material basis in homozygous or compound heterozygous mutation in the STAT2 gene on chromosome 12q13.3.
Identifier: DOID:0111975
Synonyms: IMD44; PRIMARY IMMUNODEFICIENCY WITH POST-MEASLES-MUMPS-RUBELLA VACCINE VIRAL INFECTION
Parent terms: is a autosomal recessive disease; is a primary immunodeficiency disease
Evidence codes: IEA electronic annotation

Associated genes (1):
- stat2 (signal transducer and activator of transcription 2): implicated via orthology, IEA based on STAT2 (Hsa)
